Organism: Homo sapiens
Source: Harmonizome dataset Reactome Pathways 2024
Set type: pathway
Association: protein-pathway associations from curated pathways
Measurement: association by literature curation

Genes (43):
FGF23, GTF2F2, FGFR2, POLR2K, POLR2L, FGF22, SOS1, NRAS, FGF2, POLR2F, FGF17, FGF6, POLR2A, PIK3CA, FGF20, POLR2E, FGF1, GRB2, GTF2F1, FGF18, FGF9, POLR2D, FGF16, GAB1, POLR2H,
PLCG1, POLR2I, POLR2B, HRAS, FGF8, POLR2J, FGF5, FGF7, POLR2G, FGF3, NCBP2, NCBP1, POLR2C, FRS2, FGF4, FGF10, KRAS, PIK3R1

Gene list: Signaling by FGFR2 in disease
Link: https://reactome.org/PathwayBrowser/#/R-HSA-5655253
